Organism: Saccharomyces cerevisiae S288C
Source: Saccharomyces Genome Database phenotype annotations

Genes whose perturbation gives this phenotype (1):
- SPO21 (Spo21p): null, large-scale survey PMID:10407277

Phenotype: resistance to chemicals: increased (loperamide)
Parent terms: is a resistance to chemicals: increased
